microRNA set: GO0008392 arachidonic acid epoxygenase activity
Species: Homo sapiens
Database: miEAA, miRWalk GO mature

microRNAs (2):
hsa-let-7b-5p, hsa-miR-26b-5p
